Organism: Homo sapiens
Source: Harmonizome
Protein domains predicted for gene products based on sequence similarity to known domain signatures

SIAE (Domain of unknown function DUF303, acetylesterase putative)
GPSM3 (G-protein-signalling modulator 3)
MAPK1, MAPK3 (Mitogen-activated protein (MAP) kinase, ERK1/2)
SEC61A1, SEC61A2 (SecY/SEC61-alpha family)
MRPL57 (Ribosomal protein 63, mitochondrial)
MTARC1, MTARC2, MOCOS (MOSC, N-terminal beta barrel)
MRRF (Ribosome recycling factor)
PGK1, PGK2 (Phosphoglycerate kinase, conserved site)
SYK, ZAP70 (Tyrosine-protein kinase SYK/ZAP-70, inter-SH2 domain)
CEMIP, CILP, CILP2, MUC2, MUC5B (WxxW domain)
AP1B1, AP2B1, AP3B1, AP3B2, AP4B1 (AP complex subunit beta)
C2orf69 (Uncharacterised protein family UPF0565)
E2F4 (Transcription factor E2F4)
NIF3L1 (GTP cyclohydrolase 1 type 2/Nif3, eukaryotic)
SLC51B (Organic solute transporter subunit beta)
SMIM11 (FAM165 family)
DCAF11 (WD repeat protein DCAF11/LEC14B)
TTC39A, TTC39B, TTC39C (Tetratricopeptide repeat protein 39)
GFPT1, GFPT2 (Glucosamine-fructose-6-phosphate aminotransferase, isomerising)
PLCB1, PLCB2, PLCB3 (PLC-beta, C-terminal)
OXCT1, OXCT2 (3-oxoacid CoA-transferase)
NCAPH2 (Non-SMC condensin II complex, subunit H2-like)
GPR153, GPR162 (G protein-coupled receptor 153/162)
SLC6A4 (Sodium:neurotransmitter symporter, serotonin, N-terminal)
BTRC, FBXW11 (D domain of beta-TrCP)
GSG1, GSG1L (GSG1-like)
DIAPH1, FMN2 (Formin Homology 1)
GRP, NMB (Bombesin/neuromedin-B/ranatensin peptide family)
LSM7 (Sm-like protein Lsm7/snRNP-G)
F2 (Thrombin light chain)

Collection: InterPro Predicted Protein Domain Annotations
